# Fetal Alcohol Syndrome

Organism: Homo sapiens
Source: DisGeNET, all sources
Class: Disease or Syndrome

Score 0.3 or more (17):
- NOS1 (nitric oxide synthase 1)
- BCL2 (BCL2 apoptosis regulator)
- PDGFRA (platelet derived growth factor receptor alpha)
- PIK3CA (phosphatidylinositol-4,5-bisphosphate 3-kinase catalytic subunit alpha)
- ANK3 (ankyrin 3)
- CAT (catalase)
- GABPA (GA binding protein transcription factor subunit alpha)
- OTX2 (orthodenticle homeobox 2)
- REST (RE1 silencing transcription factor)
- RPS6KA1 (ribosomal protein S6 kinase A1)
- SRF (serum response factor)
- VIP (vasoactive intestinal peptide)
- CHL1 (cell adhesion molecule L1 like)
- ADNP (activity dependent neuroprotector homeobox)
- BPIFA1 (BPI fold containing family A member 1)
- ERCC6L (ERCC excision repair 6 like DNA helicase)
- SLITRK2 (SLIT and NTRK like family member 2)

Score 0.1 to 0.3 (2):
- RHOA (ras homolog family member A)
- FAS (Fas cell surface death receptor)

Score below 0.1, mostly text-mined (70):
ADH1B, CASP8, FASLG, TNF, TP53, AKR1A1, ACTB, AVP, CASP3, IL1B, L1CAM, MEIS1, MAPK1, MIR196B, PARP1, BCL6, BCR, BDNF, CASP9, CD28, CCR5, CNR1, COL11A2, CRK, MAPK14,
CTNNB1, CYP2E1, DAPK1, FANCE, FCGR2B, FLG, CXCR3, GSK3B, HOXA9, IL1A, IL6, IL10, CXCL10, ITIH4, MECP2, KMT2A, CNOT3, PFAS, PGF, PIK3CB, PIK3CD, PIK3CG, PLG, POMC, PTPN13,
SLC12A2, STAT3, TCF7L2, TGFB1, TLR4, TYMS, AIMP2, CFLAR, GRAP2, AHSA1, SIRT1, RNF19A, POLDIP2, IGF2-AS, CTNNBL1, ELOVL6, SHARPIN, DTNBP1, WIPF2, C20orf181

UMLS: C0015923
